# mitochondrion localization

Organism: Homo sapiens
Source: Harmonizome dataset GO Biological Process Annotations 2015
Set type: biological process

Any process in which a mitochondrion or mitochondria are transported to, and/or maintained in, a specific location within the cell. (Gene Ontology, GO_0051646)

Genes (22):
- RHOT1 (ras homolog family member T1)
- UBB (ubiquitin B)
- MSTO1 (misato mitochondrial distribution and morphology regulator 1)
- KIF1B (kinesin family member 1B)
- CLUH (CLUH binding protein of NUMT mRNA)
- MUL1 (mitochondrial E3 ubiquitin protein ligase 1)
- PLIN5 (perilipin 5)
- SYNJ2BP (synaptojanin 2 binding protein)
- SLC4A5 (solute carrier family 4 member 5)
- MAP1S (microtubule associated protein 1S)
- MEF2A (myocyte enhancer factor 2A)
- MAPT (microtubule associated protein tau)
- MFN2 (mitofusin 2)
- ATCAY (ATCAY kinesin light chain interacting caytaxin)
- RHOT2 (ras homolog family member T2)
- UXT (ubiquitously expressed prefoldin like chaperone)
- MTM1 (myotubularin 1)
- MARK2 (microtubule affinity regulating kinase 2)
- MAP1B (microtubule associated protein 1B)
- BHLHA15 (basic helix-loop-helix family member a15)
- LRPPRC (leucine rich pentatricopeptide repeat containing)
- LRRK2 (leucine rich repeat kinase 2)

Link: http://amigo.geneontology.org/amigo/term/GO:0051646
